GO term: positive regulation of ruffle assembly
Species: Sus scrofa
Database: Gene Ontology annotations
Description: Any process that activates or increases the frequency, rate or extent of ruffle assembly.
Identifier: GO:1900029
Synonyms: positive regulation of membrane ruffle formation; positive regulation of membrane ruffling; up regulation of membrane ruffle formation; up regulation of membrane ruffling
Parent terms: is a positive regulation of plasma membrane bounded cell projection assembly; is a regulation of ruffle assembly
Regulates: positively regulates ruffle assembly
Aspect: biological process
Evidence codes: IBA biological aspect of ancestor; IEA electronic annotation

Genes annotated directly (5):
- EPS8L1 (EPS8 signaling adaptor L1): involved in, IBA; IEA
- TSLIG3A (tRNA splicing ligase complex subunit 3A): involved in, IEA
- EPS8L2 (EPS8 signaling adaptor L2): involved in, IBA; IEA
- EPS8 (EGFR pathway substrate 8, signaling adaptor): involved in, IBA
- PLEKHM1 (pleckstrin homology and RUN domain containing M1): involved in, IEA
